Organism: Homo sapiens
Source: Harmonizome dataset GO Biological Process Annotations 2023
Set type: biological process
Association: gene-biological process associations from curated gene annotations
Measurement: association by literature curation

Genes (21):
ATP1B2, CAPG, CSPG5, CYFIP2, GSN, ITGB1, KIF17, MTSS2, NCKAP1, NCKAP1L, NEFH, NPHP1, P2RY12, PACSIN2, PARVB, PARVG, PDGFA, PLEK, QRICH2, RAC3, SCIN

Set: cell projection organization
A process that is carried out at the cellular level which results in the assembly, arrangement of constituent parts, or disassembly of a prolongation or process extending from a cell, e.g. a flagellum or axon. (Gene Ontology, GO_0030030)
Link: http://amigo.geneontology.org/amigo/term/GO_0030030
